# positive regulation of cell size

Organism: Macaca mulatta
Source: Gene Ontology annotations
Aspect: biological process
Evidence codes: IBA biological aspect of ancestor; IEA electronic annotation

Any process that increases cell size.

Genes annotated directly (2):
- EDN1 (endothelin 1): involved in, IEA
- PRR16 (proline rich 16): involved in, IBA; IEA

Identifier: GO:0045793
Synonyms: up regulation of cell size; up-regulation of cell size; upregulation of cell size
Parent terms: is a regulation of cell size
